Organism: Homo sapiens
Source: DrugCentral

Targets (123):
- AAK1 (AP2 associated kinase 1): pKd 6.92; kinase
- ABL1 (ABL proto-oncogene 1, non-receptor tyrosine kinase): pKd 5.96; kinase
- ALK (ALK receptor tyrosine kinase): pKd 5.82; kinase
- ANKK1 (ankyrin repeat and kinase domain containing 1): pKd 6.41; kinase
- AURKC (aurora kinase C): pKd 5.06; kinase
- BMP2K (BMP2 inducible kinase): pKd 6.68; kinase
- BMPR1B (bone morphogenetic protein receptor type 1B): pKd 5.74; kinase
- BMPR2 (bone morphogenetic protein receptor type 2): pKd 6.03; kinase
- BRAF (B-Raf proto-oncogene, serine/threonine kinase): pKd 5.66; kinase
- CAMK1 (calcium/calmodulin dependent protein kinase I): pKd 6.33; kinase
- CAMK1D (calcium/calmodulin dependent protein kinase ID): pKd 6.92; kinase
- CAMK1G (calcium/calmodulin dependent protein kinase IG): pKd 5.66; kinase
- CAMK2A (calcium/calmodulin dependent protein kinase II alpha): pKd 7.34; kinase
- CAMK2B (calcium/calmodulin dependent protein kinase II beta): pKd 6.51; kinase
- CAMK2D (calcium/calmodulin dependent protein kinase II delta): pKd 7.05; kinase
- CAMK2G (calcium/calmodulin dependent protein kinase II gamma): pKd 7; kinase
- CASK (calcium/calmodulin dependent serine protein kinase): pKd 5.82; kinase
- CDK7 (cyclin dependent kinase 7): pKd 5.48; kinase
- CLK2 (CDC like kinase 2): pKd 6.34; kinase
- CLK4 (CDC like kinase 4): pKd 5.77; kinase
- CSNK1A1 (casein kinase 1 alpha 1): pKd 5.74; kinase
- CSNK2A1 (casein kinase 2 alpha 1): pKd 5.38; kinase
- CSNK2A2 (casein kinase 2 alpha 2): pKd 5.48; kinase
- DAPK1 (death associated protein kinase 1): pKd 7.14; kinase
- DAPK2 (death associated protein kinase 2): pKd 7.01; kinase
- DAPK3 (death associated protein kinase 3): pKd 7.05; kinase
- DCLK1 (doublecortin like kinase 1): pKd 7.17; kinase
- DCLK2 (doublecortin like kinase 2): pKd 6.12; kinase
- DCLK3 (doublecortin like kinase 3): pKd 6.59; kinase
- DMPK (DM1 protein kinase): pKd 5.46; kinase
- DYRK1A (dual specificity tyrosine phosphorylation regulated kinase 1A): pKd 6.04; kinase
- DYRK2 (dual specificity tyrosine phosphorylation regulated kinase 2): pKd 5.43; kinase
- EPHA3 (EPH receptor A3): pKd 5.21; kinase
- EPHB6 (EPH receptor B6): pKd 5.51; kinase
- ERN1 (endoplasmic reticulum to nucleus signaling 1): pKd 5.6; kinase
- GAK (cyclin G associated kinase): pKd 7; kinase
- GRK1 (G protein-coupled receptor kinase 1): pKd 6.14; kinase
- GRK4 (G protein-coupled receptor kinase 4): pKd 5.21; kinase
- GRK7 (G protein-coupled receptor kinase 7): pKd 6.27; kinase
- HDAC6 (histone deacetylase 6): pIC50 7.82; enzyme
- HIPK1 (homeodomain interacting protein kinase 1): pKd 5.92; kinase
- HIPK2 (homeodomain interacting protein kinase 2): pKd 6; kinase
- HIPK3 (homeodomain interacting protein kinase 3): pKd 5.92; kinase
- IKBKB (inhibitor of nuclear factor kappa B kinase subunit beta): pKd 5.64; kinase
- IKBKE (inhibitor of nuclear factor kappa B kinase subunit epsilon): pKd 5.92; kinase
- IRAK1 (interleukin 1 receptor associated kinase 1): pKd 6.54; kinase
- JAK1 (Janus kinase 1): inhibitor; mechanism of action; pKi 10.05; kinase
- JAK2 (Janus kinase 2): inhibitor; mechanism of action; pKd 10.44; kinase
- JAK3 (Janus kinase 3): pKd 8.7; kinase
- KIT (KIT proto-oncogene, receptor tyrosine kinase): pKd 5.2; kinase
- LRRK2 (leucine rich repeat kinase 2): pKd 7.05; kinase
- LTK (leukocyte receptor tyrosine kinase): pKd 6.36; kinase
- MAP2K1 (mitogen-activated protein kinase kinase 1): pKd 5.72; kinase
- MAP2K2 (mitogen-activated protein kinase kinase 2): pKd 5.4; kinase
- MAP2K3 (mitogen-activated protein kinase kinase 3): pKd 6.33; kinase
- MAP2K4 (mitogen-activated protein kinase kinase 4): pKd 5.74; kinase
- MAP3K1 (mitogen-activated protein kinase kinase kinase 1): pKd 5.38; kinase
- MAP3K15 (mitogen-activated protein kinase kinase kinase 15): pKd 5.96; kinase
- MAP3K19 (mitogen-activated protein kinase kinase kinase 19): pKd 6.57; kinase
- MAP3K2 (mitogen-activated protein kinase kinase kinase 2): pKd 7.39; kinase
- MAP3K3 (mitogen-activated protein kinase kinase kinase 3): pKd 6.82; kinase
- MAP3K7 (mitogen-activated protein kinase kinase kinase 7): pKd 6.14; kinase
- MAP4K2 (mitogen-activated protein kinase kinase kinase kinase 2): pKd 5.7; kinase
- MAPK8 (mitogen-activated protein kinase 8): pKd 5.32; kinase
- MARK2 (microtubule affinity regulating kinase 2): pKd 6.18; kinase
- MAST1 (microtubule associated serine/threonine kinase 1): pKd 6.28; kinase
- MELK (maternal embryonic leucine zipper kinase): pKd 5.66; kinase
- MKNK2 (MAPK interacting serine/threonine kinase 2): pKd 6.7; kinase
- MYLK (myosin light chain kinase): pKd 6.44; kinase
- NEK3 (NIMA related kinase 3): pKd 5.96; kinase
- NEK7 (NIMA related kinase 7): pKd 5.31; kinase
- NR1H2 (nuclear receptor subfamily 1 group H member 2): pKi 4.35; nuclear other
- NTRK1 (neurotrophic receptor tyrosine kinase 1): pKd 5.82; kinase
- NTRK2 (neurotrophic receptor tyrosine kinase 2): pKd 6.44; kinase
- NTRK3 (neurotrophic receptor tyrosine kinase 3): pKd 6.48; kinase
- NUAK2 (NUAK family kinase 2): pKd 6.49; kinase
- OXSR1 (oxidative stress responsive kinase 1): pKd 5.57; kinase
- PAK4 (p21 (RAC1) activated kinase 4): pKd 5.8; kinase
- PAK5 (p21 (RAC1) activated kinase 5): pKd 5.89; kinase
- PAK6 (p21 (RAC1) activated kinase 6): pKd 5.54; kinase
- PHKG1 (phosphorylase kinase catalytic subunit gamma 1): pKd 5.24; kinase
- PHKG2 (phosphorylase kinase catalytic subunit gamma 2): pKd 6; kinase
- PI4KB (phosphatidylinositol 4-kinase beta): pKd 5.47; kinase
- PLK1 (polo like kinase 1): pKd 6.89; kinase
- PLK2 (polo like kinase 2): pKd 5.82; kinase
- PLK3 (polo like kinase 3): pKd 6.15; kinase
- PLK4 (polo like kinase 4): pKd 6.7; kinase
- PRKCE (protein kinase C epsilon): pKd 6.28; kinase
- PRKG2 (protein kinase cGMP-dependent 2): pKd 6.16; kinase
- RET (ret proto-oncogene): pKd 6.72; kinase
- RIOK1 (RIO kinase 1): pKd 5.6; kinase
- RIOK2 (RIO kinase 2): pKd 5.92; kinase
- RIOK3 (RIO kinase 3): pKd 5.7; kinase
- RIPK4 (receptor interacting serine/threonine kinase 4): pKd 5.68; kinase
- ROCK1 (Rho associated coiled-coil containing protein kinase 1): pKd 7.22; kinase
- ROCK2 (Rho associated coiled-coil containing protein kinase 2): pKd 7.28; kinase
- RPS6KA1 (ribosomal protein S6 kinase A1): pKd 6.92; kinase
- RPS6KA2 (ribosomal protein S6 kinase A2): pKd 6.82; kinase
- RPS6KA4 (ribosomal protein S6 kinase A4): pKd 6.47; kinase
- RPS6KA5 (ribosomal protein S6 kinase A5): pKd 6.85; kinase
- RPS6KA6 (ribosomal protein S6 kinase A6): pKd 6.82; kinase
- SBK1 (SH3 domain binding kinase 1): pKd 5.89; kinase
- SBK3 (SH3 domain binding kinase family member 3): pKd 5.24; kinase
- SIK3 (SIK family kinase 3): pKd 5.89; kinase
- SRPK1 (SRSF protein kinase 1): pKd 5.68; kinase
- SRPK3 (SRSF protein kinase 3): pKd 5.48; kinase
- STK16 (serine/threonine kinase 16): pKd 6.31; kinase
- STK17A (serine/threonine kinase 17a): pKd 5.21; kinase
- STK17B (serine/threonine kinase 17b): pKd 5.46; kinase
- STK25 (serine/threonine kinase 25): pKd 5.2; kinase
- STK26 (serine/threonine kinase 26): pKd 5.51; kinase
- STK39 (serine/threonine kinase 39): pKd 5.72; kinase
- TAOK1 (TAO kinase 1): pKd 5.89; kinase
- TAOK2 (TAO kinase 2): pKd 6.51; kinase
- TAOK3 (TAO kinase 3): pKd 6.23; kinase
- TBK1 (TANK binding kinase 1): pKd 5.77; kinase
- TNK2 (tyrosine kinase non receptor 2): pKd 5.59; kinase
- TTK (TTK protein kinase): pKd 6.32; kinase
- TYK2 (tyrosine kinase 2): pKi 9.3; kinase
- ULK1 (unc-51 like autophagy activating kinase 1): pKd 6.52; kinase
- ULK2 (unc-51 like autophagy activating kinase 2): pKd 6.72; kinase
- ULK3 (unc-51 like kinase 3): pKd 5.62; kinase
- VRK2 (VRK serine/threonine kinase 2): pKd 5.4; kinase

Compound: ruxolitinib
